Relations of Homo sapiens RHOXF2 in MSigDB transcription factor motif sets, through Pathway Commons

RHOXF2 has its expression controlled by FOXA1; FOXC1; FOXF2; FOXO1; FOXO3; FOXO4; JUN; LEF1; SRY.